reciprocal meiotic recombination
Candida dubliniensis CD36, Gene Ontology annotations

The cell cycle process in which double strand breaks are formed and repaired through a single or double Holliday junction intermediate. This results in the equal exchange of genetic material between non-sister chromatids in a pair of homologous chromosomes. These reciprocal recombinant products ensure the proper segregation of homologous chromosomes during meiosis I and create genetic diversity.

Identifier: GO:0007131
Synonyms: gene conversion with reciprocal crossover
Parent terms: is a reciprocal homologous recombination; is a meiotic cell cycle process; part of meiosis I
Child terms with annotated genes: meiotic joint molecule formation (1); resolution of meiotic recombination intermediates (2); meiotic strand invasion involved in reciprocal meiotic recombination (2); regulation of meiotic DNA double-strand break formation involved in reciprocal meiotic recombination (2); double-strand break repair involved in meiotic recombination (2)
Aspect: biological process
Evidence codes: IEA electronic annotation

Genes annotated directly: acts upstream of or within, IEA (8):
MSH3, RAD57, CD36_21800, SPO11, RAD1, RAD54, CD36_83980, MPH1

Further genes annotated to more specific terms (8):
CD36_32900, CDC28, DLH1, MRE11, RAD51, SKP1, TEL1, TOP2
